Organism: Homo sapiens
Source: miEAA, miRWalk Pathways mature

microRNAs (12):
hsa-miR-631, hsa-miR-148b-3p, hsa-miR-16-5p, hsa-miR-27b-3p, hsa-miR-124-3p, hsa-miR-340-5p, hsa-let-7b-5p, hsa-miR-221-3p, hsa-miR-296-3p, hsa-miR-199a-5p, hsa-miR-331-3p, hsa-miR-125b-5p

microRNA set: WP697 Estrogen metabolism
